Organism: Sus scrofa
Source: Gene Ontology annotations
Aspect: molecular function
Evidence codes: IEA electronic annotation

Genes annotated directly (1):
- DUS1L: enables, IEA

GO term: tRNA-dihydrouridine16 synthase activity
Catalysis of the reaction: a 5,6-dihydrouracil16 in tRNA + NAD(P) = H+ + a uracil16 in tRNA + NAD(P)H.
Identifier: GO:0102262
Parent terms: is a tRNA dihydrouridine synthase activity
